Organism: Homo sapiens
Source: miEAA, NPInter mature

microRNAs (3):
- hsa-miR-103a-2-5p
- hsa-miR-138-2-3p
- hsa-miR-423-5p

microRNA set: HAUS4
